NONMMUG039064
Mus musculus, miEAA, NPInter mature

microRNAs (4):
- mmu-miR-346-5p
- mmu-miR-183-5p
- mmu-miR-135b-5p
- mmu-miR-135a-5p
